Organism: Saccharomyces cerevisiae S288C
Source: Gene Ontology annotations
Aspect: cellular component
Evidence codes: IBA biological aspect of ancestor

Genes annotated directly (1):
- SNT2 (DNA-binding E3 ubiquitin-protein ligase SNT2): part of, IBA

GO term: Lid2 complex
A protein complex involved in regulation of chromatin remodeling. In Schizosaccharomyces the complex contains Lid2, Ash2, Jmj3, Snt2, and Sdc1.
Identifier: GO:0048189
Parent terms: is a nuclear protein-containing complex
